# MYB70 binding targets (part 1 of 2)

Organism: Arabidopsis thaliana
Source: Plant Cistrome DAP-seq (O'Malley et al. 2016)
Assay: DAP-seq on native, methylated leaf genomic DNA
Peaks: 11564
Target rule: peak summit from 1,000 bp upstream to 200 bp downstream of the gene start

Genes with a peak near their start (4102):
AT3G07760, GOX2, AT1G06250, FAC19, AT2G43340, VPS24.2, FSD3, ORP1A, AT5G43440, EDA32, AT2G27900, AT1G01980, AT5G64650, CPZ, AT1G70220, AT3G62260, AT5G27440, AT4G36245, BOP2, AT1G06590, RBP47C', PMM, AT3G58800, AT1G67640, OTP81,
AT3G24840, IRX15-L, AT1G26470, GPT1, AT1G29680, CAM5, TADA, QWRF8, AT1G15120, AT5G55860, AT4G36590, AT1G77280, AT1G51620, CYP705A24, CYP711A1, AT2G28570, AT5G64541, AT4G17100, AT3G02120, MIR163, AT2G43890, AT1G64590, AT4G23840, MEE21, AT4G13710,
AT5G37420, AT1G58070, AT5G42690, MIR157c, APC1, G4, CAT6, TPPH, AT3G63400, SKP1, AT1G07280, AT1G14270, LYM3, AT4G31880, ATB BETA, LHCB5, MGT10, TL29, ASIL2, AT5G04060, AT5G24580, AT1G35340, AT1G48430, AT3G60270, AT5G01390,
CYP71B6, AT5G24170, AT4G35430, LCAT3, PH1, AT1G02110, SGR4, AT1G49990, EMB3011, AT1G66800, ATL43, AT3G27870, TAAC, CIPK18, MLO1, TDT, AT4G20760, AT2G24310, AT3G29033, AT5G53100, KCS11, AT4G14342, KAI2, AT5G46115, TROL,
AT2G32295, AT2G45135, AT1G16040, DAZ1, AT2G05360, NYE1, AT5G60750, AT2G14710, TDP1, AT5G61610, GEK1, AT3G21805, AT5G64401, AT1G44890, ERG28, AT4G14990, LRS1, AT1G70949, GolS2, PHT4;5, AT4G27020, STZ, ACS9, AT1G66090, AT5G44040,
AT5G57770, AT5G46850, AT4G24830, PAP3, AT1G61460, AT5G53050, AT3G22057, AT3G10185, MLO15, AT1G11380, AT1G20823, TPPG, AT2G34350, AT2G18940, GLIP2, TRM34, GRF11, AT2G33520, EDA40, SUMO1, HMGB1, GLP10, AT4G14600, AT4G12220, AT5G41920,
AT2G02750, AT5G62930, TTN7, ATCSLB05, AT4G16630, SGR9, AT2G26380, TBL1, AT1G14010, AT4G22380, AT3G46450, SRF3, PAP28, AT1G53980, AT1G76450, PPC4, APD1, RHA3B, AT4G01920, CHX9, INT3, TY1, AT3G55600, SDG4, AT1G10300,
GolS4, RAPTOR1, AT4G30370, AT5G04610, FADA, RPT1A, AT3G13226, LQY1, AT5G67220, AT3G44160, AT4G01460, CASP5, EMB2813, AT1G56290, TUB6, CYP705A21, CAM3, AT5G26060, RHA1, AT3G15550, SPP, AT4G37022, XCT, AT5G54880, AT2G25565,
MBD02, CYCD1;1, AT2G14460, MYB1, AT5G43190, TT2, RDUF1, AT2G24470, AT2G11522, AT2G44430, AT3G28670, AT1G78010, AT2G25770, Pol{lambda}, CYCB2;4, RLK, AT2G44300, AT1G08160, AT1G30750, OMT1, AT1G61420, AT5G25790, AT4G14310, AT3G60150, AT5G59460,
AT5G08010, AT2G24240, AT5G64230, ENODL3, AT3G25150, AT3G58370, CDC20.5, HDA7, AT1G12244, AT4G29690, AT5G46200, ARL1, AT3G13950, CHLI1, AT5G59400, MEK1, MRH1, EXO70F1, MIS12, SSL1, KRP6, AT2G33051, SVR1, AT1G55930, AT4G33840,
AT2G47640, IVD, AT1G63080, AT5G08050, AT2G31730, CRK32, AT2G18850, AT1G12320, AT5G49210, AT2G42390, ROT4, PAP29, PRP4, AT4G14020, AT5G19110, AT1G30870, AT5G63280, AT3G19810, PEN1, AT3G12710, AT3G26050, AT2G30505, EMB2753, PYD1, HEMG2,
AT5G65609, AT5G36000, SIB2, AT4G16040, RBP47C, AT1G49700, PAL1, IMK2, AT2G17880, AT4G31480, ACR3, AT5G08400, AT1G69350, PRT1, AT3G49080, AT4G04200, GPAT8, PMT2, CSY1, ASP5, AT2G13840, OFP11, DWA3, AT4G24050, EDL2,
AT5G37460, ROT3, MPK11, AT3G27640, AT4G09930, HAG2, AT4G13010, AT1G20816, AT2G14080, AT3G19310, ATKRS-1, AT1G17230, AT5G52680, AT5G45730, AT2G20250, DOF4.5, AT2G23450, AT1G26100, AT2G42020, AT3G26590, AT2G46600, AT1G68110, ABCG23, AT3G06170, AT5G56570,
TET12, AT2G39650, AT3G11100, VEL1, AT3G21710, NFU5, CBL1, AT2G01250, CYP81F3, GUT15, AT1G76020, GTE7, GTE2, AT1G36150, AT1G13630, SNRK2.10, AT3G19940, DREB1A, AT3G60800, AT4G01915, MYB115, Iqd4, AT3G53380, AT5G08695, AT3G05990,
AT5G57080, emb2394, WRKY41, AT4G04340, AT4G03827, AT3G55420, AT5G13100, AT3G44570, ADG1, AT3G45500, AT1G73770, AT5G52540, AT4G02405, AT2G33250, ATG2, UGD2, QWRF4, AT1G53530, AT4G05460, AT3G49100, FRO8, AT4G23205, GPX6, AT5G52500, ACA6,
AT5G01440, PLDBETA2, AZG2, AT2G37190, AT5G20310, AT5G02590, AT3G57600, AT3G42148, AT5G03820, MIR866, MIR413, EMB2730, AT5G60310, AT4G01910, XTH12, AT3G50010, KPHMT1, HA2, AT4G39970, UNE18, AT4G18425, CDEF1, GAD3, WEB1, PSF2,
AT5G65340, AT3G03140, AT3G59470, MYB73, AT1G02710, AT4G28740, XIF, AT1G54790, AGP7, AT4G21903, AT3G09060, scpl50, AT3G50695, AT1G31240, AT5G42370, AT1G21740, AT3G13350, AT4G23000, AT3G22053, AT1G15860, AT3G53342, SLK1, FQR1, AT2G22805, AL6,
AT2G45434, AT1G31772, AT4G15980, THO5, CHX3, AT5G17650, AT3G45680, CYP79A3P, AT3G49060, MOT1, AT5G10235, AT2G14760, CHI, IOS1, CYP705A8, AT1G51380, AT5G16360, AT3G18215, AT5G60805, NET2B, AT1G65050, AT5G65166, VAMP713, AT2G38500, PFA-DSP2,
AT4G12130, MAPKKK5, ESP, AT3G45750, AT2G27200, AT2G21990, AT1G44820, AT1G04850, ROPGEF1, AT4G02310, BBX27, AT3G56260, AT5G01130, EXPA10, PECT1, CHR1, AT3G51135, GSTU8, GAE2, AT1G05210, AT2G32840, AT3G44700, AT1G31910, AT1G77420, F3H,
AT4G22290, PYL10, AT1G49475, AGP22, MLP328, AT5G59610, AT2G21440, AT5G46900, AT4G18450, AT1G02540, AT2G44640, AT1G61900, RPS15AD, AT1G15490, AT2G25910, AT2G30150, AT1G48460, AT3G10810, SK13, AT3G08490, AT1G47800, AT1G25320, BR6OX1, SYTD, ERD7,
AT4G39520, AT4G32924, SEC10, PC-MYB1, AT4G36945, AT3G58250, NGA3, CLE9, AT5G14470, AT4G22560, AT5G02570, BGAL11, AT2G21500, RL4, AT5G07980, TYRDC, AT5G03420, AT1G08180, AT5G37860, DML1, AT1G74470, AT1G34095, AT5G08480, AT4G27700, AT1G35890,
AT5G27300, PLDBETA1, DIR1, AT3G04300, MIR833a, MYB57, CYP79C2, AT3G20920, AT3G06962, AT5G09960, cwINV4, AT1G34575, AT3G62360, ARR6, AT1G67400, AT2G02720, AT3G13420, AT5G14330, AT3G27630, AT2G26355, HAG1, AT4G28020, AT5G66250, AT2G14520, ABCG6,
XBAT34, RCI2B, MGT9, AT2G28600, EXO70H1, AT1G07615, SEN1, EXO70H3, AT2G40650, AR192, scpl10, PDLP4, AT1G24560, HSFA9, AT1G35420, AT5G52720, AT2G02410, AT3G62330, HB-2, AT2G42310, IMPA-8, AT3G14740, AT5G64670, AT5G16160, PYD4,
TPC1, AT1G72820, AT5G54585, AT1G19115, NUDT21, AIP2, MIOX2, GPAT1, DAR7, AT5G44575, AT5G46940, AT5G46874, AT5G19670, CYP78A9, PLDALPHA2, AT5G15430, AT2G43260, AT5G16090, TTL, AT5G14602, SCPL15, VLN4, AT1G49470, AT1G46840, AT2G20560,
GRP20, AT5G16800, AT5G56120, HSF3, AT5G59600, AT5G61040, AT1G13350, ATL8, AT3G62000, CLE5, AT3G05936, AT1G48740, PRS3, bZIP48, AT5G22550, AT2G45620, AT1G66820, AT3G43590, AT5G18770, AT3G21371, AT5G45760, AT2G47380, AT3G02670, FDM4, AT4G04630,
AT5G16720, AT3G56510, AT1G68410, TED4, AT5G24130, AT1G60070, AT3G02468, AT1G04140, MFP2, PIP1B, UGT84B1, PEX14, AT5G17010, NPY2, AT2G30670, AT4G30010, AT3G42050, AT3G15810, AT1G11800, PANK2, AT1G56690, AT2G22520, AT1G18530, AT1G04470, AT3G08930,
SPL, AT2G20420, HA5, emb1644, AT1G19660, LHY, AT2G04410, MSH7, ckl12, AT3G51500, GSTU1, CYP71B8, eIFiso4G1, TPD1, SUB1, AT4G34730, AT2G10950, AGP1, AT4G03480, AGL38, PDCB5, GL2, AT5G53620, AT2G23680, AT3G06545,
AT5G59330, SHA, AT1G68490, AT5G42660, AT4G40040, PAD1, AT5G41740, AT4G14290, AT4G00350, LSMT-L, AT3G24230, AT5G42510, AT1G62420, MORF4, AT5G26600, AT3G14430, MAPR3, NPH4, HEC2, AT1G74630, SHOT1, AT3G49770, AT1G80280, AT4G08410, AT3G17020,
RBP47B, SSR16, RABA4D, AT5G64010, AT1G64050, AT2G35208, AT4G17998, MIOX5, AT5G05985, AT2G01240, AT3G59740, AT2G43110, AT1G22065, VAM3, AT3G45580, AT5G37760, NAC063, AT5G24250, AT5G27290, RLP27, SSP4, HOG1, PROPEP3, AT2G37870, AT2G40450,
AT3G31068, AT1G79090, AT2G34370, AT4G35610, AT5G55220, LRX3, AT1G55040, MDP40, eIF4E3, AT3G12900, AT1G52315, AT5G41612, AT5G63190, AT3G27809, AT4G04480, AT3G11230, TCP8, AT4G22235, AT5G26290, G6PD1, PPH, AK-HSDH II, AT3G62370, AT4G20320, AT2G33705,
DNMT2, GC1, AT5G23027, AT1G62780, AT4G19270, AT3G13880, DI19, PEP7, AT4G04775, AT5G40460, AT1G22700, AZG1, AT3G13677, AT5G28910, HEN4, ARF18, AT2G40095, AT2G28450, PMT1, AT2G25409, LEW3, AT5G44820, AT3G24070, ROPGEF13, AT5G40405,
AT4G10010, AT1G19650, AT5G56370, AT3G23450, SCAR4, CYCB1;4, GRIK1, AT1G04570, AT2G46120, GLX1, FLA11, AT1G33850, SUT4, AAK6, AT1G80910, AT1G16489, AT3G45242, AT5G23170, AT1G12390, NUB1, AT3G29152, MAP65-9, AT1G66220, AT5G25340, UNE5,
AT3G49630, AT1G12650, AT4G16720, AT5G05230, SPDS2, AT5G28150, GC6, AT5G66550, RAB18, AT3G13898, AT4G13790, PRORP2, HMGB5, AT4G31570, UMAMIT45, EP1, NRT2.4, TIC55-II, AT2G01330, AT5G48710, AT2G45780, HMG1, AT2G14846, PEI1, AT1G80230,
HSI2, AT5G50335, ENODL18, MEF19, AT1G15640, AT5G52580, AT3G07320, MYB49, AT2G16960, DUF9, AT2G30020, AT1G12100, AT3G06970, AT5G37485, AT3G02740, TRX1, AT4G05090, AT1G78865, AT3G14580, AT1G13780, AT5G11830, AT1G70810, AT3G58320, UBC35, AT3G61320,
AT2G30320, SNAP33, AT5G45790, EMB2024, SP1L2, AT3G11402, AT1G76780, AT3G57780, AT5G07640, ABCE1, PIP1A, AT4G09880, AT1G75200, CCH, AT5G53720, AT4G00610, AT5G35400, SCD1, AT3G11930, AT4G34140, AT3G14880, AT4G12980, AT5G15070, CYP71B24, AT1G76670,
AT4G20880, AT3G23600, HTH, IAA19, AT3G09975, SMC2, PP2-A7, AT1G77250, LPA3, DSS1(I), AT4G25635, AT3G48620, RL3, AT5G67455, YLMG1-2, AT1G53633, GATA7, CHX15, RR21, AT3G63340, AT2G05910, AT4G23730, AT2G47500, AT3G52460, AT2G19650,
AKN2, AT3G07425, AT3G22620, AT1G78990, AT2G30930, SCRM2, SKIP3, MYB84, AT5G52150, PAO5, SPL12, AT3G51350, COB, CDC48C, AT3G22230, HBP5, MIR167d, AT3G61360, WRKY36, AT1G19750, HEC1, TRY, CRT1b, AT4G22240, AGL94,
AT1G52870, AT2G03821, GPAT4, AT2G44735, AT1G17147, AT2G18340, ABCB25, AT4G38670, MPK3, AT5G18760, AT3G62900, UDG4, AT3G23360, AT3G59923, NAS2, IQD13, AT5G58450, AT1G27180, AT2G22370, GAF1, AT4G16220, AT5G37210, AT5G01380, MYB3R-5, AT3G10350,
AT4G08450, SCL30, AT1G17150, PIA1, SIGC, HKL1, AT5G44572, AT5G59970, AT1G69485, AT5G39200, AT3G45040, AT4G22650, AT4G38932, SUT2, RPF1, AT5G45410, HA9, AT5G16960, AT5G16250, YAO, DUF7, bZIP5, AT4G29780, AT2G02690, RL6,
IQD3, AT1G54530, AT4G24780, AT3G49142, AT1G73320, DAZ2, AT1G11620, AT5G63145, AT3G51930, SERPIN1, AT4G21910, AT1G63070, AT3G27110, AT3G49550, AT1G59675, SK5, KU80, AT2G25280, AT5G19240, AT2G20330, AT5G17360, AT5G14560, AT1G65070, AT5G42320, ABCG13,
AT3G05610, ITPK4, LTP6, AT5G66710, AT5G66820, PYR4, AT1G02813, AT1G12600, AT3G22510, AT2G47115, BRG2, MBP1, AT1G66450, AT1G77885, OPT8, ERL1, AT5G67610, AT1G61470, TOM7-2, AT5G41420, CCT2, AT2G23400, AT3G09405, CYP71A18, MGT2,
APA1, SDH2-2, AT3G61170, CRK13, AT3G53470, CHR18, AT1G49580, HB17, MYB60, AT5G10525, ABIL2, GGPS1, AT5G65820, AT1G20530, TUB9, GPAT5, AT5G59540, ABCB29, AT3G26040, AT5G37795, RLP44, AT5G03705, AT3G01270, HDG2, AT1G70750,
AT5G27889, AT3G53890, EIF4B2, AT4G30240, AT4G19860, AT1G10150, AT2G05160, AT3G60580, GDPD3, AT4G29560, PAG1, AT5G41580, AT1G58280, AT1G66000, WAVH2, AT1G13810, AT3G53360, AT1G72010, AT1G08170, AT1G21920, AT1G76220, GTE8, AT1G29770, SETH3, AT2G44710,
CRN, MCA1, AT2G42460, NOXY2, NRPB9A, AT3G59630, AT2G13960, AT5G01470, AT4G15270, AT2G29040, LCR55, AT3G23350, AT5G06980, RCE1, AT4G29400, AT4G37210, TAF11, ASY1, AT2G29970, AT2G36860, AT5G34829, PMSR4, AT1G70340, AT5G28500, SS3,
AT1G03520, AT2G28310, AT1G09160, AT5G05600, SAG21, CRK10, ACA4, AT4G08460, PUP16, UMAMIT4, AT5G11600, AT3G13650, AT5G35930, AT1G21530, AGL89, CYCB2;3, AT3G21490, AT2G20562, AGD5, AT2G40920, IAA6, AT2G35130, AT1G80380, LAP6, SDG2,
AT1G05920, MK, MYB28, CYP94B2, AT4G11870, WAT1, AT1G35333, AT2G24683, AT3G27880, AT3G46720, ABCG15, TRFL1, AT5G40020, RR3, AT1G48830, AT2G46000, AT5G43175, AT4G28230, GAMMA CA1, AT1G29430, MYB3R-3, AT5G54560, AT3G15010, GSA2, CALS1,
AT2G28725, AT5G11970, AT1G54215, NSP3, AT4G18465, AT1G59835, AT1G58248, PIP2E, SLO2, AT1G61080, AT5G38750, AT5G03920, AT3G15830, AT2G37650, PUM14, AT5G09310, PLP4, AT2G46915, AT1G62190, D-CDES, ORS1, AT3G61540, AT1G62978, AT5G26620, LYK5,
AT2G37600, CEL5, AT1G44125, RALFL6, AT2G28330, AT1G12960, AT1G59960, AT3G27570, AT5G24990, AT3G50850, AT5G37010, AT2G01023, AT2G41810, 5PTASE11, AT5G63440, AT1G03820, AT1G73600, AT5G12910, AT5G48240, EMB3129, AT1G10110, GAMMA-ADAPTIN 1, AGL97, AT3G61829, AT3G50200,
IDD2, AT3G06590, AT5G28400, AT3G27040, AT3G59765, AT1G78922, AT5G22050, EXO70E1, AT4G14096, AT1G63100, DEL3, AT1G65200, AT3G44190, AT1G68960, DDB1A, ZCW7, AT2G04930, AT1G76770, CAM6, RACK1C_AT, DREB2C, AT5G40190, AT5G59470, AT1G21320, AT3G62180,
AT4G05080, AT4G35270, VGDH2, MLO4, AT2G40120, AT2G15260, AT3G50682, AT2G42835, AT5G61880, AT5G13181, AT1G77405, AT4G38940, FH3, AT-P4H-1, OFP16, AT4G29970, AT5G42591, CINV1, AT2G33300, AT5G37200, IPT7, AT3G12470, AT5G06730, AT3G01210, AT4G15840,
MYB3, AT3G25855, AT1G03070, PDV1, AT3G54000, PHYLLO, AT1G71000, AOS, AT1G67920, AT4G29890, AT5G40500, UBC8, AT4G16490, ORC4, ATXRCC1, AT5G42770, AT2G44600, AT2G17020, DWA2, LCR7, AT1G33265, AT2G41640, CYP5, AT5G20670, AT3G09430,
PYRD, AT1G16000, AT3G53980, PRPL35, AT5G10160, DIM1A, HCC1, AT1G04380, AT3G27027, AT2G36500, CRK27, AT1G47830, LACS9, AT5G37290, CP12-2, AT5G22180, AT2G36145, AT1G74929, AT1G14345, AT1G25375, AT2G47370, AT3G10440, CSN5B, AT5G65530, CRL1,
ELF4, ATU2AF35A, AT2G36560, NTRA, ARPC1A, PTAC16, SCO2, AT1G10610, ROC4, AT1G67635, UREF, AT1G66420, ACX3, AT3G51440, AT4G09810, AT2G17033, AT1G03700, MYB110, PKS4, AT3G51100, AT3G09450, AT1G62680, AT3G61260, AT4G10400, WAK3,
COX6B, AT4G34920, AT2G26120, ERL2, NF-YC8, MED10A, AT2G12400, CSLB04, AT5G40250, AT1G19170, AT3G17800, AT3G46310, scpl36, AT5G53880, OTP80, AT3G04440, BLH8, AT4G09649, CYP715A1, UMAMIT36, CRLK1, EDA4, AT2G44930, GDU2, AT4G23760,
ABCB28, GBF3, AT2G47780, MYC3, CYP77A9, SCAMP4, AT4G19970, AT5G63270, AT4G34090, AT3G52070, EXPA2, AT3G12130, CSY5, PREP2, RLK902, PTR5, STOP1, AT1G19140, ZF1, AT1G33790, NAC077, AT2G39870, AT5G03900, RP2, APL3,
AT4G22666, AT2G41830, AT3G47000, ERF104, AT5G19270, MYB77, GER1, AT5G64380, FBA1, AT5G04000, RKD1, AT2G28580, AT4G39930, AT1G23780, AT5G14130, HGPT, AT3G59070, AT4G11860, AT1G11100, AT2G44250, LCR63, AT3G46658, AT5G51180, AT1G19310, AT3G21330,
ANL2, 5PTASE13, AT3G56130, AT5G02021, SRC2, TMT3, EXPA12, AT5G03930, ROPGEF2, AT3G02860, AT3G17845, DHNAT1, AT3G03930, AT5G23370, SRF2, PPa5, AT5G42765, NDF5, AT1G58037, ARF2, RHC1A, LAC3, HSP60, DPB, AT1G05660,
CIPK26, AT2G28460, AT3G26440, AT3G27340, AT4G29033, ftsh7, AT1G32730, AT1G14120, AT4G35680, AT1G07330, SULTR3;1, MUS81, RAC3, AT3G61680, EDS1, AT4G23950, PIP1;4, AT4G19740, AT2G03110, AT3G46220, AT1G49180, AT2G30230, RALFL5, AT2G40081, AT1G50760,
TRM26, AT2G35290, AT3G25030, MIR171c, EMB3131, FRS7, AT2G28540, AT3G10116, AT5G11020, AT3G61930, ENODL14, AT5G23700, PGM, AT3G52990, G3Pp3, AT5G39910, AT4G31660, AT5G43100, EMB2773, AT3G08980, AT1G20150, AT4G16146, AT4G16790, MUM2, AT4G34560,
AT2G33140, SQP1, ABCC1, SKIP6, RING1, AT1G50910, AT2G18320, ARGAH2, AT5G67150, MYB46, AT5G15940, AT2G39410, AT2G34590, AT1G45248, AT1G49170, IPT9, AT1G53950, AT5G57170, GTA2, GRF4, MIR777, ORP1B, TTG2, CYP96A9, GLU1,
PP2A-2, UBC1, AT5G26690, AT1G15480, CRR28, AT3G28440, AT4G09040, ELF4-L4, AT3G59640, AT4G25020, AT1G10100, AT3G11250, AT2G33006, AT1G45231, AT2G43261, AT5G13070, UBC22, AT1G47389, AT5G47229, OGG1, AT1G73325, P1R1, FRS4, MIR390a, OASC,
AT5G08600, AT5G66370, AT4G14805, GNL2, AT1G28850, CYP83A1, AT1G55700, AT1G24330, AT3G60180, AT5G42570, SAR1B, RecQl3, AT2G14810, AGD6, KT2/3, BGAL16, ATCHX7, AT4G11730, AT1G06240, AT4G22635, DEG10, AT5G17850, SP1L1, AT1G22750, AT1G28090,
AT2G45730, AT4G25170, KMS1, AT5G49040, AT1G74458, AT3G51720, AT2G04520, LUP5, ILA, AT4G18180, AT5G41330, DAR4, ATOBGM, AT3G02125, ATCES1, AT1G66080, bHLH34, AT1G65220, CCB4, EXO84B, MIOX1, ABCI13, AT5G11000, MYC2, AT4G09830,
STRS2, AT5G65533, AT5G08430, AT3G15720, SKOR, AT1G36942, QWRF7, AT3G60770, AT5G07030, AT3G45620, AT4G01810, ABCI15, AIP3, AT1G48040, AT5G38396, EMB2016, AT1G19620, FUS9, ATSMC2, TBL6, AT3G19500, AT3G44100, AT1G69760, AT4G17140, AT1G76440,
AT1G28500, XT2, NF-YB10, AT3G26580, UVI4, AT1G10090, KUP10, NIMIN-2, AT3G42950, PRXCB, AT4G29950, AT3G61827, CEF, AT4G36050, AAP6, AT3G56270, AT2G40010, AT3G20850, AT3G26950, EMB2765, INT4, CBP60G, AT2G02061, AT1G74350, AT5G60760,
AT1G12845, AT1G08165, AT5G26630, PCAP1, AT1G11210, AT5G63180, SCRL18, AT1G29060, PI-4KBETA1, AT2G36140, YSL4, AT1G12570, AT1G71180, AT3G19300, AT3G26990, GT-1, PABN1, AT3G06150, AT3G02200, AT1G03720, AT2G25605, AT3G05560, c-NAD-MDH2, OPT4, AT5G35695,
ERF11, HAC12, XBAT31, AT1G80440, AT5G48140, SBH2, AT3G49640, AT4G14530, TRX-M4, AT5G05965, AT5G52495, AT3G01513, GulLO3, DEG3, AT3G61270, AT3G09410, AT1G53935, AT4G17350, AT1G05540, AT4G22440, MTHFR1, AT3G61390, APT4, AT1G75050, AT4G33160,
TEL1, AT5G55970, AT5G55830, AT1G12470, AT1G02190, CYT1, GPP1, AHG2, AT2G01800, AT1G33930, AT1G68250, AT3G18362, AT3G24080, AT4G16765, AT1G74460, AT5G22670, OTS2, HOS3-1, AT5G11880, AT5G19100, AT3G62710, AT4G14190, AT5G62110, AT5G55370, PPD1,
REP, AT3G52110, CAT3, AT1G71070, ATG8B, AT4G23120, AT4G20080, AT5G64600, PHT4;1, TAP38, AT5G16980, AT3G60760, AT4G10955, AT5G25240, AT2G10975, AT3G05260, AT3G11960, AT4G38820, AT1G66310, AT3G09595, AT1G26218, DGL1, AT2G14115, OEP37, AT5G41690,
EYA, AT3G50840, AT4G26400, AT1G66810, AT3G10439, RIP2, AT5G49540, AAE15, BEH3, TBL16, EMB3135, AT1G16480, AT3G28530, AT4G32750, CRK3, AT2G39865, AT3G13335, AT1G05290, LCR36, COR15B, AT5G07710, TBP1, AT1G14970, AT1G55290, NS2,
TED7, AT5G01250, MRD1, AT1G66290, AT4G31110, UMAMIT43-psi, AT2G44630, AT3G45230, AT1G58242, JMJ14, CALS5, AT1G65830, ABCG30, ERD2, MC4, AT4G26485, FIP2, NDR1, AT5G41110, AT1G80290, AT1G14020, AT1G05340, AT1G05910, AT4G31875, LFR,
AT2G47970, SEH, AT1G75388, PPCK2, CKL2, CLPS3, AT5G55855, AT1G30160, SIP4, AT4G18970, AT1G63110, SPPL3, CESA2, ILL1, AT1G68950, CRK26, ATG8C, AT3G49140, APC6, AT1G05220, AFB2, PRP39-2, AT2G24690, AT1G26796, AT2G22941,
AT1G68780, AT4G14920, AT5G59740, AT5G01215, AT5G27330, AT1G11160, AT3G13674, AT2G03430, AT5G44330, CYCB1;3, AT4G31630, AT5G63820, AT2G17845, CBL3, AGP20, AT3G05390, AT1G74060, AT5G43660, AT3G28220, AT4G29035, AT5G03500, AT4G14272, AT3G12410, SCPL19, AT3G19540,
AT1G66210, TUA4, AT3G18510, AT1G68200, CW7, AT2G10970, AT1G04171, AT2G35420, AGL65, AT5G16640, AT5G37490, AT5G10410, HVA22G, CYP709B3, HA3, AT5G26070, GH9C1, IAA14, AT1G45688, HT1, AT1G79100, AT2G04800, EMB3136, AT4G19370, ATE2,
AT5G57200, AT1G75090, AT4G38660, AT4G30097, AT2G32880, AT5G63170, POM1, IRX14, PEX5, TWD1, NTMC2T5.1, ROP1, AT1G11320, BETA-OHASE 2, NIP5;1, MMD1, AT1G72250, AT1G61105, AT1G16210, AT5G43710, CSLA07, EMB2816, MYB52, AT5G57535, AT5G36920,
AT2G45412, AT5G01365, LIP1, AT1G17630, TOM5, MIR393b, MLO14, AT1G07473, LigB, TPS21, KCS13, AT4G38980, AT1G71430, ERD2B, AT3G13228, AT2G36720, AT5G02180, CDC2, AT2G37470, AT3G07070, AT1G72620, ABCB22, AT1G11200, AT2G29340, AT1G72480,
AT1G72141, ANNAT8, PIPK11, CLE17, AT4G34400, AT3G22421, LPLAT1, PQL3, AT1G64583, NF-YA6, AT2G41410, CYCB2;2, AT4G19930, U2.3, RA-5, AT3G45050, AT3G05230, AT3G51530, NCRK, AT1G14930, AT4G37880, AT5G27020, AT2G04220, AT3G47630, AT5G18940,
AT5G49840, AT2G16190, AT5G59990, PETE1, AT5G10400, AT1G80400, AT3G50690, AT2G43865, FRU, AT3G23300, AT1G70209, GRP23, LSH7, CRK12, AT1G62301, SNRK2.2, AT5G61835, GUT2, PRR9, ASG8, AT5G42450, CER9, AT5G37940, AT5G07571, ARA12,
UVI4-LIKE, RTFL22, AT1G35430, AT2G23148, AT3G62400, AT3G61560, PDE331, AT1G77190, NAC049, AT5G23590, AT3G06530, HB28, AT1G54920, ATR2, AT3G62850, AT3G12910, AT2G14910, ARFA1D, AT5G16567, Lhca5, MIR859, ATL5, AT3G43750, AT4G37900, AT3G27325,
AT1G57830, AT3G02160, NAC045, AT5G54530, AT4G28330, AT1G30550, RAP2.6, GR1, AT5G25430, AT3G32036, AT1G68070, OPT1, AT5G43530, HSL2, CNGC9, MEE69, AT3G61826, AT5G44050, UNE9, AT4G13330, KAT2, AT5G17795, SUB, AT2G37362, FER,
bZIP6, AT5G63480, AT3G52030, AT5G05300, AT5G35950, AT5G51570, AT2G26865, AT1G16220, AT5G37840, COAD, AT4G26580, AT1G68340, AT4G27652, ckl7, ARK3, AT4G34760, CYP96A12, GDH1, AT4G04980, ALN, AT5G01110, AT2G33760, AT5G06790, AT1G49450, AT5G23390,
AT3G10090, AT3G01710, UMAMIT40, CRK31, AT1G42525, AT1G14260, AT2G17630, MIPS1, AT3G16750, AT4G29260, TGA6, PP2-A4, AT1G03200, AT5G03120, AT5G27970, AT2G42060, AT1G54410, AT1G66110, AT4G23680, AHA10, LPA66, AT2G39430, BOB1, EXP3, GRF12,
AT5G61680, AT4G15830, GONST1, AT1G61890, ACR10, AGL41, ATPXG2, AT3G48980, WRKY66, AT2G15240, CNX3, AT3G47590, AT4G05040, AT3G57970, AT5G07322, AT4G31470, AT5G65480, AT4G18460, AT5G11940, NCED9, AT3G28880, AT3G10180, AT4G11910, ABCE3, AT1G44085

Family: MYB
Product: myb domain protein 70
GEO sample: GSM1925469
